Organism: Homo sapiens
Source: Enrichr library DisGeNET
Set type: genes associated with a disease
Resource: https://www.disgenet.org

Genes (41):
BCS1L, COQ2, DGUOK, EARS2, MT-ATP8, MT-CO1, MT-CO2, MT-CO3, MT-CYB, MT-ND1, MT-ND4, MT-ND5, MT-ND6, MT-TC, MT-TF, MT-TH, MT-TI, MT-TK, MT-TL1, MT-TP, MT-TQ, MT-TS1, MT-TS2, MT-TV, MT-TW,
MYH7, NEFH, NR4A2, PABPN1, POLG, RRM2B, SDHA, SDHAF1, SDHD, SLC25A26, SLC25A32, SLC25A4, SPG7, TK2, TWNK, TYMP

Set: Ragged-red muscle fibers
